transcription preinitiation complex
Xenopus tropicalis, Gene Ontology annotations

A protein-DNA complex composed of proteins binding promoter DNA to form the transcriptional preinitiation complex (PIC), the formation of which is a prerequisite for transcription.

Identifier: GO:0097550
Synonyms: DNA-templated transcriptional preinitiation complex; transcriptional pre-initiation complex; transcriptional preinitiation complex
Parent terms: is a protein-DNA complex
Aspect: cellular component
Evidence codes: IBA biological aspect of ancestor; IEA electronic annotation

Genes annotated directly (2):
- rprd1a (regulation of nuclear pre-mRNA domain containing 1a): part of, IEA
- rprd1b (regulation of nuclear pre-mRNA domain containing 1B): part of, IEA

Genes annotated directly: part of, IBA (4):
brf2, dlx4, ercc3, gtf2b
